antibacterial peptide biosynthetic process
Sus scrofa, Gene Ontology annotations

The chemical reactions and pathways resulting in the formation of an antibacterial peptide.

Identifier: GO:0002780
Parent terms: is a antimicrobial peptide biosynthetic process; part of antibacterial peptide production
Child terms with annotated genes: biosynthetic process of antibacterial peptides active against Gram-negative bacteria (1)
Aspect: biological process
Evidence codes: IEA electronic annotation

Genes annotated directly (2):
- KLK5 (kallikrein related peptidase 5): involved in, IEA
- KLK7 (kallikrein related peptidase 7): involved in, IEA

Further genes annotated to more specific terms (1):
- ELANE (elastase, neutrophil expressed)
